Organism: Canis lupus familiaris
Source: Gene Ontology annotations
Aspect: cellular component
Evidence codes: IEA electronic annotation

Genes annotated directly (1):
- DONSON (DNA replication fork stabilization factor DONSON): part of, IEA

Further genes annotated to more specific terms (19):
- HELB (DNA helicase B)
- PLRG1 (pleiotropic regulator 1)
- PRIM1 (DNA primase subunit 1)
- SMARCAL1 (SWI/SNF related, matrix associated, actin dependent regulator of chromatin, subfamily a like 1)
- RPA2 (replication protein A2)
- A0A8I3NBB6
- TONSL (tonsoku like, DNA repair protein)
- POLD3 (DNA polymerase delta 3, accessory subunit)
- PRIM2 (DNA primase subunit 2)
- POLA1 (DNA polymerase alpha 1, catalytic subunit)
- XPA (XPA, DNA damage recognition and repair factor)
- POLA2 (DNA polymerase alpha 2, accessory subunit)
- POLD2 (DNA polymerase delta 2, accessory subunit)
- POLD4 (DNA polymerase delta 4, accessory subunit)
- RPA3 (replication protein A3)
- CDC5L (cell division cycle 5 like)
- TWNK (twinkle mtDNA helicase)
- A0A8I3PSC0
- BCAS2 (BCAS2 pre-mRNA processing factor)

GO term: replisome
A multi-component enzymatic machine at the replication fork which mediates DNA replication. Includes DNA primase, one or more DNA polymerases, DNA helicases, and other proteins.
Identifier: GO:0030894
Parent terms: is a protein-DNA complex; part of replication fork
Child terms with annotated genes: nuclear replisome (19)
